Regulator: Creb1 (cAMP responsive element binding protein 1)
Organism: Mus musculus
Source: RegNetwork

Targets (1755):
Hacd3, Gad1, Nefh, Ggn, Rbm24, Lime1, Clstn3, Eef2, Kank2, Flt1, Pard6a, Ranbp6, A730017L22Rik, Rusc1, Cdc5l, Nudt4, Rarb, Irag1, Nap1l3, mmu-miR-187-3p, Srrm2, Tmem183a, Ltbp4, Wnt10b, Chga,
mmu-miR-33-3p, mmu-miR-299a-5p, Mir22, Chd2, Ndufa2, Il23a, 1700123M08Rik, Mog, Nek1, Scg2, Rps6ka1, Acin1, Tacr1, Mir6355, Morf4l2, Gm10863, Anapc16, Tmem125, U05342, mmu-miR-449a-3p, Ago3, mmu-miR-5620-5p, mmu-miR-219-1-3p, Stk17b, Gm7854,
Mir5104, Mir3104, Mir449c, Gfap, Pdha2, Bcl2l11, Txndc16, Aig1, mmu-miR-344d-3p, Sfrp4, Naa38, Nrg1, Lmbrd1, Eps8l2, Sult4a1, Cdk1, Dnajb5, Anxa1, Bcl2l13, Slc7a5, Enoph1, Grin2b, Mideas, mmu-miR-3099-5p, Zfp607b,
Pcna, Ring1, Mir208b, Sarnp, mmu-miR-466p-5p, Zbtb37, Creb5, Otp, Shkbp1, Npas2, Tcf12, Slc9a5, Mir99a, mmu-miR-877-3p, Magi1, Mir3470b, Mir6354, Prkag1, Osgep, Snord37, Creb3l2, Gpm6b, Srp54a, mmu-miR-1199-5p, Ankrd34a,
Mir9-1, Pdlim4, Arhgap23, Mapk1, Tjap1, Efcc1, Angel1, D930048N14Rik, Arrb1, Tmed5, Papola, Gdap10, Umad1, Prr12, Mok, Slc12a5, Sncg, mmu-miR-155-5p, Btbd18, Cacnb1, BC048403, Afg2a, Zfp512b, Got1, Sp7,
Nans, Pyy, Mef2c, mmu-miR-1929-3p, Gjd2, mmu-miR-96-5p, 1110004F10Rik, mmu-miR-3079-5p, Ltf, mmu-miR-497-3p, Kcnk12, Cacna1g, Foxl2, Camk2b, Dusp8, Prkce, mmu-miR-302a-5p, Bahd1, Trappc11, Zbtb9, Ranbp9, Atp8b4, Glt28d2, Magee1, Ankrd13a,
Fam187b, Mir615, Plxna4, Trp53bp1, Vip, Sh3gl2, Cep95, Arc, Il15ra, Snora64, Irx4, Catsper4, Chpf, mmu-miR-421-5p, Tdrd1, Nsd3, Kcnc1, mmu-miR-219-5p, Cnnm4, Wfdc6a, Csnk1g2, mmu-miR-5129-5p, Banf1, Gabra1, Spred3,
Ctnna1, Tle3, Gm20199, Gpbp1, Lypd3, Thrap3, Tdg, Mif, Pkd1, Diaph1, mmu-miR-154-3p, Mir698, Atp5f1d, Chkb, mmu-miR-129-5p, C030013G03Rik, 9530068E07Rik, Acy1, Adamts17, Atxn7, Mir449b, mmu-miR-195a-3p, Mir96, 4933406I18Rik, Bdkrb1,
Elavl1, Mir380, Fbxl19, Samd12, Acp4, Zfp219, Egr1, Homer1, Rpp21, Fmr1os, Spag9, Pag1, Rhbdl1, mmu-miR-702-3p, Pik3r3, Slc22a8, mmu-miR-361-3p, Smg1, Cgn, Zfp91, Sh3pxd2a, Mir2137, Micu2, Hoxc11, Mir219a-1,
mmu-miR-134-3p, Arih1, H2ac11, Skil, Qrich1, Lims1, Inhbe, Lyzl6, Mapk3, Fxr2, Tmem181a, Lad1, mmu-miR-693-3p, Phc2, Zcchc17, Tmem88, Pla2g6, Dll1, mmu-miR-421-3p, Cryaa, Gnb4, Msl3, Tm9sf3, Tbx5, Slc1a3,
Ndufb2, Txlng, Iqsec3, Hs6st3, Taf2, Stub1, Wee1, mmu-miR-22-3p, Plekhh2, Rufy4, Usp35, Zfp644, Isg20l2, 9130024F11Rik, mmu-miR-3080-3p, Galns, mmu-miR-154-5p, Emilin3, mmu-miR-212-3p, Kcnq5, mmu-miR-186-5p, Inf2, Slc35f5, mmu-miR-187-5p, Cyhr1,
Mir30f, Cds1, Ppard, Mir6541, mmu-miR-9-5p, Gnmt, Rem1, Elf1, mmu-miR-668-5p, mmu-miR-693-5p, Pou5f1, Rpl36al, Rtl6, Ankrd13c, Txnl1, Kcnf1, Gsk3b, Cacul1, Crh, Akt1s1, Itm2c, Elavl2, Lrrc41, Nup214, Ccdc86,
Bcap31, Lrrtm2, mmu-miR-1197-3p, Spag7, Tceal9, Pcdh10, Zc3h14, Ndrg2, Slc44a4, H4c9, Hoxb1, Chmp4b, 2010109A12Rik, Myo1f, Slc35d1, Zfp598, Ptpn2, Igf2, Hes2, Sbk3, Tceal5, Tnip2, Rtn3, Akirin1, Irf2bpl,
Pantr1, Mir483, mmu-miR-3095-5p, Mir5119, Asap1, Plekha5, Cimap1a, Pdcd5, Lingo2, Ch25h, Zranb3, A430035B10Rik, Septin2, Zfr, Kti12, Usp29, Col4a5, Rps6kb2, Csnk1a1, mmu-miR-33-5p, Ypel3, Emd, Jade2, Tmem151b, Atg5,
Avpi1, Phf12, Gnl1, Prrc2a, Myl4, Tgm1, mmu-miR-592-3p, Dst, Ttc16, Lmo4, mmu-miR-186-3p, Usp9x, Eif3a, Tbata, Ddx28, Fasl, Or10g1, Mir466q, Cartpt, Fiz1, Rps2, Camk4, Gpr153, Vrk1, Arnt,
B4galt2, mmu-miR-302c-5p, Gabra5, Zbtb7a, Plcd3, H2-DMb2, Crtc2, Tnfrsf8, Hmox1, Scn1b, mmu-miR-183-5p, Ppig, Idh3g, Col27a1, mmu-miR-323-5p, mmu-miR-449c-3p, Mapda, Gng4, Zfp687, H2-Aa, Jak1, mmu-miR-5129-3p, Pabpc1, 1700045H11Rik, mmu-miR-323-3p,
Gon4l, Cd74, Fam229a, Ccnd1, Ftmt, Polr1has, Plk2, Mt3, Ormdl2, Hivep2, Vegfb, Ubc, Taf10, Slc2a3, Zfp518b, Icam1, Camk2d, Cyb5d1, Atp8b3, Snph, Kcnb1, Prkcz, Harbi1, mmu-miR-1249-5p, Atxn7l1,
Lyn, Adgrb2, Slc25a27, Celf6, Crybg3, Ssbp3, Kif18a, Maf, Snap25, Creld1, Rnmt, Th, Nemf, Cpt1b, Lgr4, Enkd1, Prrt1, Slc16a5, Tpd52l2, mmu-miR-411-5p, Atp2b1, U2af1l4, Krtap1-5, Smim48, Xpnpep3,
Pip4p2, Sar1a, Spmap1, Cltc, Lhx1, Gtpbp10, Mir1896, Itfg2, Npepl1, Sidt2, mmu-miR-1247-3p, Exoc6b, Ap2a2, Mir3093, Trpc5, Matn4, Ptger2, mmu-miR-99a-5p, Dach1, Fam221b, Etfb, Pck1, Sftpb, Emc8, Prpf6,
Akt3, Psen1, Rrbp1, Zfp746, Rgs17, H2-Ob, Esyt2, Pkp4, Mynn, Hpgd, Dusp1, Dpp3, Mir707, Ascl5, Hsp90ab1, Mcl1, Trap1, mmu-miR-29a-3p, Nos1, Psmb8, mmu-miR-382-5p, Erf, mmu-miR-6392-3p, Kat5, Gfy,
mmu-miR-3083-5p, Foxe1, Lep, Ern1, Plcb3, Srr, Gm16998, Prkacb, Ldah, mmu-miR-22-5p, Mturn, Uspl1, Nr4a2, Xkr6, Gpn1, Klf13, Gm1715, Rapgef3, Ppp2cb, Ddx19a, Heca, mmu-miR-302c-3p, B230217C12Rik, Gnrhr, Pcdhga10,
Or10g9b, Pvt1, Gabbr1, Ythdc2, Pdyn, Gtf2f1, mmu-miR-383-3p, Eml6, Phactr2, Fam219b, Pitpnm1, Zc3h3, Prr7, Gm14634, Mecp2, Adm2, mmu-miR-302b-3p, Cdc42bpa, Atm, mmu-miR-195a-5p, Cdk2ap2, B9d2, Mn1, Camsap3, Spry4,
Itga5, Lrch3, Npy, Cnot7, Mir6237, Chd5, Stk35os1, Or10g7, Kbtbd13, Kcng1, Camta1, Hnf4aos, Sema6b, Mlf2, Nufip2, Zeb2, Mir1932, mmu-miR-758-3p, mmu-miR-497-5p, mmu-let-7a-2-3p, 4930593A02Rik, mmu-miR-219-2-3p, Zfp704, Mir22hg, Smdt1,
Kdm2a, Lrrc49, Zbtb11os1, mmu-miR-151-5p, Mir329, Lsm3, Ptma, mmu-miR-193a-3p, Kdm6a, Gsc, 1700052K11Rik, G6pc1, mmu-miR-380-5p, Anks1, Hhip, Apbb2, Crtc3, Coq7, Cript, Faf2, Mir1949, Ptpn6, Neat1, Ap1ar, Dcaf6,
Cyb561d2, Plekha4, Kcnh7, Gm10433, Cdk9, Dgat1, Syngr3, Gk, Tmeff2, Srrm4, Atp5mc3, mmu-miR-6392-5p, Zc3h18, Capn6, mmu-miR-874-3p, Sp9, Ppp1ca, Slc29a1, Mmp2, Map3k11, Polr1h, Epb41l1, Gm14204, mmu-miR-383-5p, Epm2aip1,
Atxn1l, Tecta, Armcx6, Ppp1r18, 1700120C14Rik, Cirbp, Plcg1, Sp4, Prkar2b, Zng1, Tmem163, Map3k3, Dagla, mmu-miR-668-3p, Scyl2, Cpeb2, Mir702, Nrn1l, Tnfsf12, A930004D18Rik, Pip4k2a, Fbxl14, Rps6ka5, Zxdc, Nr3c1,
F2r, 4930533B01Rik, Palm, Hspa9, Pef1, Srsf5, Cdk5r2, Alkal2, Id3, Dnttip1, Drap1, mmu-miR-3083-3p, C78339, Elp1, Bap1, Mir6244, Synpo2, Mdga2, Slf2, Sox6, mmu-miR-1966-5p, Ipo11, Myo6, Cmss1, mmu-miR-129-1-3p,
Sh3glb1, Fst, Crebbp, Sugt1, Coq5, Doc2b, Tead3, Ppm1k, Cd3d, Tubb2b, Asic4, Atxn2l, Hp1bp3, Mafg, Taf4b, Lrg1, Fezf2, BC096441, Mindy2, Mapk8, Rab4a, Ppargc1a, mmu-miR-374b-5p, Des, Gm3279,
Ppp4c, Pitpna, Mir132, mmu-miR-329-3p, Trmt2a, Srsf1, Zcwpw1, mmu-miR-449c-5p, St8sia2, Gm4285, Tbx6, mmu-miR-1306-5p, Arl6ip5, Nfx1, Krtap1-3, Kcnq3, Mprip, Mir3473b, Trappc10, Pip4k2b, Slc6a5, Bet1, Mir183, Hipk3, Nphs2,
Fam78b, Sec11c, Mir6359, mmu-miR-344d-1-5p, Or11g2, Jdp2, Nfkb2, H2-Ab1, Spata7, mmu-miR-208a-5p, Pnpla3, Tlnrd1, Mir3971, Ift20, Mir6341, Paqr3, Spin4, Lamb1, Wnt10a, Rnf40, mmu-miR-449a-5p, A930024E05Rik, mmu-miR-208b-5p, Klf11, Abr,
BC090627, Grpr, Pcm1, Sik3, mmu-miR-302a-3p, 4930593C16Rik, mmu-miR-96-3p, Frs3os, Rasip1, Per2, Timm44, Zbtb16, H2-Ea, Zc3h4, mmu-miR-467e-5p, Glyr1, Rasa1, Bud31, mmu-miR-6416-5p, Snord52, Lekr1, Rbm18, Gata2, Hdac4, Mir1895,
Ppp1r8, Zmym5, Pak3, Gtpbp1, Gata1, Tapt1, Hspb2, Hmbs, Adcy8, Dipk1b, Mir6373, Gnai3, Gm10941, Scamp1, Tnrc6b, Clptm1, Smkr1-ps, Senp3, Ndufs3, Slc39a13, Pax4, Fam174a, Shfl, Hcst, Cilp2,
Zfp385a, Sack1h, mmu-miR-615-3p, Ttc3, Sulf2, Pgcka1, Slc22a12, Ca10, Pnma1, D330041H03Rik, Adrb1, mmu-miR-1897-5p, Ppp1cb, mmu-miR-5620-3p, Osbpl8, Rnf182, Cmip, Smad9, Tspyl5, Dph3, Noct, Polk, mmu-miR-346-3p, Ypel4, Ptprk,
Arhgef10l, Hoxd11, Gm4791, Ciita, Crebl2, Furin, Ripk4, Smad7, Phax, Trpm2, Ntn4, Taok1, Pitx2, Nthl1, Hic1, 1700034P13Rik, Sox9, Hoxa13, Ift81, Npr1, Suv39h2, Slc30a5, Prkaca, Clasp2, Irs2,
Pttg1ip, Ccni, Med14, Mir882, Armcx3, Kdm3b, Jag2, Dlx6, Exosc7, Tmem8b, Braf, Foxc1, Lama4, Map4k4, Dyrk1a, Scg5, Mcm2, Maff, Cacnb2, mmu-let-7a-5p, Nsg1, mmu-miR-367-3p, Tap2, Ctsa, Prelid1,
mmu-miR-3058-5p, Actr3b, Cldn6, Nfkbil1, Lama5, R3hcc1l, Lag3, mmu-miR-5615-5p, mmu-miR-483-5p, Iars2, mmu-miR-483-3p, BC005537, mmu-miR-3080-5p, Tcra, Lmod2, Trf, Lgi2, Cldn15, Psmd3, Tox3, Mir1906-1, Pfkfb3, Hoxc4, Kdelr1, Sstr3,
Itgb1, Hgf, Mir1249, Nphs1os, Crlf1, Ssna1, Sash3, Rab6a, Mir453, Galnt14, Shisa6, Irx6, Six6, Chd1, 4632428C04Rik, mmu-miR-466b-3p, Cers6, Trpv3, Dnah2, Nubpl, Calb2, Skp1, mmu-miR-1929-5p, Filip1l, Polr3gl,
Nr1h2, Pex12, Epha2, Ptbp3, Areg, Tor1aip2, Lrrc4c, Edc4, Mastl, Atoh8, Id1, H2-DMb1, 1110038B12Rik, Zfyve27, Galr1, Nup98, Cebpb, Hspa5, Slc16a6, mmu-miR-3093-3p, mmu-miR-374b-3p, Slain2, Nfia, mmu-miR-1897-3p, Dok1,
Atxn1, Cntfr, Fos, Gata5os, Nr4a1, Samd8, Icam5, Ak2, Adk, Hoxc10, mmu-miR-346-5p, Rab18, Rab12, Kdm2b, Ppp2r5b, Cyp11a1, Polb, C030037D09Rik, Kif26a, Get3, Skic2, Sphk1, 6030443J06Rik, Mapre3, 4933417D19Rik,
Cry1, Ptprs, Krtap3-1, Fam76b, Ralgapa1, Hfe, Lrrc30, mmu-miR-345-5p, Smarca4, Nfe2l1, Tnfsf11, Mboat7, Sirt7, Cotl1, Ccnd2, mmu-miR-1197-5p, Tbr1, B4galnt4, Sik2, Camk2a, Rfx1, Dhx58, Ivns1abp, H2-Oa, Bex2,
Lpin2, Btk, mmu-miR-466b-5p, Gdf1, Camk2n2, Mir1966, mmu-miR-216b-5p, mmu-miR-134-5p, Aimp2, Ccdc9b, Rtl5, Kcna5, St8sia4, Tle4, Sstr2, Tuba4a, Iqck, Rasgrp2, Pax6, Akt2, Vps9d1, Ppara, Tmem97, Mir1906-2, Dio3os,
Cldnd2, Tomm22, Mtnap1, Crnde, 4930577N17Rik, Nlgn2, Myh10, Gnb5, Map1lc3a, Ntsr2, Cbx4, Pcbp4, Armcx1, Lyset, Ddx4, mmu-miR-132-5p, mmu-miR-345-3p, mmu-miR-107-3p, Megf8, mmu-miR-299a-3p, Dtl, Tfap2a, A230070E04Rik, Zfx, 1700125G02Rik,
Mir466k, Inha, Hs6st2, Asb8, Dact1, Mir1956, mmu-miR-411-3p, mmu-miR-1199-3p, Slc4a3, Gm10069, Clic4, mmu-miR-329-5p, Rnu12, Plat, Neurod2, Klhdc3, Zfp503, Ccdc107, H2-DMa, Maoa, Rrp1b, Zgrf1, Zfand5, 9330111N05Rik, Hk2,
Rpl13, Tomm20, Dnajc30, Mir10a, Jmjd8, Syn1, Baz2b, Rbm20, Spred2, Rnf128, Tex22, Dpagt1, mmu-miR-302d-5p, Fgfrl1, Hmgn1, Kmt2b, Acrbp, Cep89, Clock, Tes, Inpp5b, mmu-miR-449b, Penk, Lif, Dmrta2,
Rhog, Slc4a4, Mir694, Etnk1, mmu-miR-5622-3p, Pacs1, Pax1dt, Caprin1, mmu-miR-1947-5p, Jup, mmu-miR-467a-5p, Mir6393, Nptx1, Mir449a, Nrg2, Elmo2, Amhr2, Gyg1, Gnb1, 9430041J12Rik, Lmtk2, mmu-miR-344f-5p, Ren1, Fam167a, Cacng8,
Serf2, mmu-miR-1306-3p, Aqp2, Stat3, B3gnt2, Slc44a1, Lsamp, Nr2e1, Ypel5, Prmt9, Rbbp8, Mucl3, Ppm1d, Apol7d, mmu-miR-702-5p, Cxcl2, Rhoj, C2cd4b, Pcid2, Dph1, Rxylt1, Epc2, Emc10, Vezf1, Pan2,
Mitf, Klf7, mmu-miR-669a-3p, Rfx7, Chrm1, E4f1, Adamts3, Tmem170b, Gata3os, Wsb1, Mir1197, Bltp1, R3hdm2, Slc16a1, mmu-miR-382-3p, Vegfa, Rasal1, Osm, mmu-miR-212-5p, mmu-miR-29b-1-5p, Mex3b, Mmd, Esyt1, Wrnip1, Ttc1,
Hoxb4, mmu-miR-758-5p, Mir299a, Pura, Atp5mc1, Mapkapk2, F2, Mir877, Shox2, Man1b1, Kbtbd6, Adamts6, Arf5, Prickle2, Fsd1, Borcs8, Riiad1, Tshz1, mmu-miR-367-5p, Smarca5, Cpne1, Sgsm2, mmu-miR-155-3p, Gt(ROSA)26Sor, Ctnnd2,
Cntrob, mmu-miR-1249-3p, Mir669n, Jun, Bcl2, Clptm1l, Ears2, Hoxc5, Slc18a2, Man1c1, Mir1247, Rpl36, 2610203C22Rik, Lrp4, Pepd, Kat2b, Myod1, Creb1, Sp1, Celsr3, Eif1ax, Habp4, Nradd, Sox12, G3bp2,
Prkx, Gm1720, mmu-miR-5615-3p, Camk2n1, Nkiras2, Mtx1, Amigo3, Swi5, mmu-miR-208b-3p, Sin3a, Slc35e1, Ptgs2, Acd, mmu-miR-1947-3p, Dennd11, Pidd1, Sugp2, Prdx4, Polr2a, Slc6a2, Lix1l, Rbm3os, Xylt2, Klf5, Trmt5,
Dlat, mmu-miR-1966-3p, Bdnf, Sik1, Atf1, Adgrl1, Smarca1, Wnt5a, Epo, Per1, Shisa5, Gm11190, 1700113H08Rik, Mir6414, Fbxl17, Pcf11, Hsd17b7, mmu-miR-680, Rgs10, mmu-miR-466p-3p, Rims2, Eif2ak3, Pth, Mir1907, Krtap1-4,
Htra2, Mir186, Lppos, Fam72a, mmu-miR-151-3p, Rnf19a, Ndufab1, Atf2, Six3os1, Zfp24, Mir3965, Cebpd, Mapk14, Mir758, Mier3, Rnd2, A130010J15Rik, Odz3, mmu-miR-137-5p, Fscn3, Ap4m1, Polg, Ndufa13, Gm11149, Eif5a,
Fosb, Omp, Syngr1, Ccnk, Lzts2, Ip6k1, Nkx2-3, Stac2, Ifng, mmu-miR-183-3p, Prkcg, Afg3l1, Snord68, Lamc1, Ankrd17, Rhno1, mmu-miR-3104-5p, Gm13363, Bsx, Fermt2, mmu-miR-107-5p, Zdhhc23, mmu-miR-29a-5p, Samd4b, Cxcl16,
Usp24, Rbm47, Ltb4r1, Mir5135, Tbxas1, Dsp, Slc8a3, Aanat, Coq2, Btbd9, Slc20a1, Pank4, Homer2, Arl5b, Junb, Klf15, mmu-miR-3058-3p, mmu-miR-132-3p, Clcf1, Cacna1e, Rnf25, Sh3glb2, Lrrc8a, Rsbn1, Ric8b,
Map2k1, Ddx5, Fam217b, Ptpn5, Gcg, Smarcd1, Mef2d, Ctf1, Prpf4, mmu-miR-3093-5p, Mir5113, Chmp1b, Tac2, Ngf, mmu-miR-328-3p, Fezf1, Pdzph1, Carmil2, Nova2, Pak1ip1, Pip5k1b, Tdg-ps2, Prkd1, Tsc22d2, Map3k2,
1700049E22Rik, Usp21, Tcf3, Mir6405, mmu-miR-328-5p, mmu-miR-5622-5p, Apex1, Slitrk1, Elapor1, Cds2, Larp7, Zfr2, Mir1306, mmu-miR-6416-3p, Prkg2, Saxo5, Bmf, Neurl1a, Twf1, Apbb1, Il6, Gtf3c1, Entpd6, mmu-miR-874-5p, Kcnip3,
Negr1, Yif1a, Crtc1, Golga4, Ccn4, Mllt10, Kif1b, Sdk1, mmu-miR-344f-3p, Ccdc177, Brca1, Fcho2, Isl2, Ogdh, Umps, Mmp28, Yy1, Rab2a, BC037032, Nsun6, Pim1, Nbl1, Ccdc85c, mmu-miR-216b-3p, Rps6ka6,
Tmcc3, Prr3, Rhof, A930001C03Rik, mmu-miR-361-5p, Mir411, mmu-miR-3079-3p, Kif3c, Gm15401, Fat4, Met, Foxd3, mmu-miR-3099-3p, Nf1, Ilrun, Tomm40, Or1aa2, Dbh, Dnajb2, Thumpd1, Mir6403, Josd1, Prcd, Ncdn, Wdr91,
Brd2, Slc38a3, Cacna1s, Srpk3, Dlst, Cuta, mmu-miR-467a-3p, Rprml, Abce1, Foxs1, Mdga1, mmu-miR-698-5p, Rere, Scg3, Rtn1, Ppp4r2, Ep300, Tbcc, Pamr1, mmu-miR-193a-5p, Ccdc47, Ldha, Ccdc59, Stt3b, Sema4c,
Slc5a5, Brd10, Otub2, Yap1, 4930539J05Rik, Eid2b, Rmrp, Mir6411, Cox14, Tmc7, Gabrr1, Chek1, Atxn7l3, mmu-miR-615-5p, Pbx3, Chst11, Mir592, mmu-miR-467e-3p, Abhd16b, Ptp4a1, Ubqln1, Trmt10a, Zc3h6, Ldb1, Dhdds,
Tspoap1, Mss51, Cnot4, Nfya, Dscaml1, Ube2d3, Chac1, Crybg2, Zzef1, Txndc17, Tmem219, Zbtb21, Rars1, Ar, Mir1893, Btg2, Thada, Zdhhc9, Tex14, Vars2, Lemd2, Barx2, Tmem256, Mir3083, Rbks,
Nras, Slc25a16, mmu-miR-10a-5p, Hdac3, Pcdh7, Cfap68, Zfp110, Wdr48, mmu-miR-3095-3p, Ddx49, Mir33, Or10g1b, Chchd4, Il2, Rdh16, Fign, Pagr1a, Gal3st4, Psd, Zfp711, Trpc1, Slc6a4, Cul9, Rab11fip2, mmu-miR-10a-3p,
Gdnf, Hr, Prkch, Ubn2, Rab21, Rhob, Bcl6b, Adcyap1, Cyp51, Yju2b, Dolpp1, 2900092D14Rik, mmu-miR-1247-5p, Fgf21, mmu-miR-592-5p, Pwwp2b, Cacnb4, Dleu2, Unc79, Nrn1, Crkl, Foxb2, Gatad2a, Rbm12, Ep400,
Synpo, Iba57, Dnajc27, Virma, Hcfc1, mmu-miR-190a-5p, Pdgfd, Ppil6, 4933439C10Rik, Pi4k2b, mmu-miR-669a-5p, Musk, Fam53b, Cxcr5, Shc2, Bnip3l, 1600014C23Rik, Ptprf, Zmym3, Tgif2, Rcan1, Mir3473e, Gata4, Mlf1, mmu-miR-302d-3p,
Bod1, Thbs1, Dnajb12, Ubr3, Mir3960, Usp2, Etv2, mmu-miR-302b-5p, Mon2, Ffar3, A330032B11Rik, Meg3, Ablim3, Agt, Prpf38a, Tdrd6, Gzmb, Vash1, Ubp1, Ckmt1, Mocs1, Slc2a4rg-ps, mmu-miR-485-5p, Ndufa10, B4galt3,
Ankra2, BC049762, Wdr18, Tmem151a, Prkg1, Arid1a, 9030612E09Rik, Mustn1, Fbxw9, Cerk, Mir759, Cited4, H2-Eb1, Ankle1, Dus3l, Mir6367, Igflr1, Hirip3, D230030E09Rik, mmu-miR-129-2-3p, Trip10, Foxf2, Cbfb, Bin1, Nkx6-1,
Phlda2, Nr2f1, mmu-miR-1b-5p, Sack1f, Ccdc149, Brca2, Rcan2, Ppp1cc, Tacc3, Herpud2, Hnrnph3, Ift43, Nppc, mmu-miR-1b-3p, Trim47, Dhrs3, Mettl25b, Glod4, mmu-miR-684, Tesc, Cobll1, Ikzf1, Wdfy2, Or10g9, mmu-miR-208a-3p,
Obsl1, Mir3058, Cnot2, Pdxdc1, mmu-miR-137-3p, Dnajc9, Mir2861, Ppt2, Mkks, Gpr3, Mir212, Sst, Eci1, Tob1, 4930426D05Rik, Pfdn2, Gnrh1, Map1b, 2810032G03Rik, mmu-miR-485-3p, Plcz1, mmu-miR-190a-3p, Hook1, Bhlha15, Tzmp1,
mmu-miR-380-3p, Washc2, Flt3, Ywhah, Wfikkn1, Akt1, Hlf, Nampt, Sobp, Otud5, Ift57, mmu-miR-698-3p, Rab37, Tgfb1, Wapl, Edn1, Uchl5, Trpc6, Chgb, Ppp1r15a, Mir323, Fam50a, Hoxa11os, Crmp1, 2610306M01Rik,
Zfp319, Adcy1, Pabpc5, Camk2g, Rab6b, Nelfe, 4732491K20Rik, Relt, Ndufs6, Rbms1, 4930413G21Rik, Ctbp2, Nfil3, Hoxc13, Tgfb2, Per3, Srebf2, mmu-miR-9-3p, mmu-miR-29b-3p, Tmem71, mmu-miR-877-5p, Nrcam, mmu-miR-3104-3p, Kif17, Plau,
Neurog2, Zkscan17, Tceal1, Dcaf1, Ncald
